Organism: Macaca mulatta
Source: Gene Ontology annotations
Aspect: molecular function
Evidence codes: IEA electronic annotation; ISS sequence or structural similarity

Genes annotated directly (1):
- HMGA2 (high mobility group AT-hook 2): enables, ISS

Genes annotated directly: enables, IEA (9):
EHMT2 GATA1 GATA2 LEF1 MBD2 SRRM2 THAP7 WT1 ZXDC

GO term: C2H2 zinc finger domain binding
Binding to a C2H2-type zinc finger domain of a protein. The C2H2 zinc finger is the classical zinc finger domain, in which two conserved cysteines and histidines co-ordinate a zinc ion.
Identifier: GO:0070742
Parent terms: is a protein domain specific binding
